# urothelial cell proliferation

Organism: Canis lupus familiaris
Source: Gene Ontology annotations
Aspect: biological process
Evidence codes: IEA electronic annotation

The multiplication or reproduction of urothelial cells, resulting in the expansion of a cell population. Urothelial cells make up a layer of transitional epithelium in the wall of the bladder, ureter, and renal pelvis, external to the lamina propria.

Genes annotated directly (1):
- FGF10 (fibroblast growth factor 10): involved in, IEA

Identifier: GO:0050674
Parent terms: is a epithelial cell proliferation
